Venezuelan equine encephalitis virus (strain TC-83): curated Gene Ontology annotations
Source: UniProt-GOA
Evidence codes: ISS sequence or structural similarity

symbiont-mediated suppression of host toll-like receptor signaling pathway (biological process, GO:0039722)
- P05674 (Structural polyprotein): involved in, ISS

host cell cytoplasm (cellular component, GO:0030430)
- P05674: located in, ISS

host cell nucleus (cellular component, GO:0042025)
- P05674: located in, ISS

host cell plasma membrane (cellular component, GO:0020002)
- P05674: located in, ISS

virion membrane (cellular component, GO:0055036)
- P05674: located in, ISS
